# mesenchyme of urogenital sinus

Organism: Mus musculus
Source: Alliance of Genome Resources curated wild-type expression
Aspect: anatomical structure

The mesenchyme of urogenital sinus (mugs) is the mesenchyme surrounding the urogenital sinus epithelium. Marked by Gli1, Ptch1, Bmp4, Raldh2. Derived from mesoderm. Subdivided into mesenchymal layer of primitive bladder (rostral/anterior), mesenchyme of primitive bladder-caudal urogenital sinus transition zone and caudal urogenital sinus mesenchyme (caudal/posterior).

Genes expressed here (46):
- Akt1 (Akt serine/threonine kinase 1): (TS25, immunohistochemistry) PMID:21624358; (TS26, immunohistochemistry) PMID:21624358
- Aldh1a1 (aldehyde dehydrogenase family 1, subfamily A1): (TS23, RNA in situ) PMID:25261715
- Aldh1a2 (aldehyde dehydrogenase family 1, subfamily A2): (TS23, RNA in situ) PMID:18393306; (TS23, RNA in situ) PMID:25261715
- Aldh1a3 (aldehyde dehydrogenase family 1, subfamily A3): (TS23, RNA in situ) PMID:25261715; (TS23, RNA in situ) PMID:18393306
- Ar (androgen receptor): (TS22, immunohistochemistry) PMID:25446526; (TS25, northern) PMID:8119140; 1 more
- Axin2 (axin 2): (TS24, RT-PCR) PMID:22960283
- Bcl2 (B cell leukemia/lymphoma 2): (TS26, immunohistochemistry) PMID:21624358
- Bmp4 (bone morphogenetic protein 4): (TS24, RT-PCR) PMID:10210434; (TS24, RNA in situ) PMID:15013801
- Cyp1b1 (cytochrome P450, family 1, subfamily b, polypeptide 1): (TS26, RNA in situ) PMID:25261715
- Cyp26a1 (cytochrome P450, family 26, subfamily a, polypeptide 1): (TS23, RNA in situ) PMID:18393306; (TS24, RNA in situ) PMID:18393306
- Cyp26b1 (cytochrome P450, family 26, subfamily b, polypeptide 1): (TS23, RNA in situ) PMID:18393306; (TS24, RNA in situ) PMID:18393306
- Dnmt1 (DNA methyltransferase 1): (TS25, immunohistochemistry) PMID:25446526; (TS22, immunohistochemistry) PMID:25446526
- Evx2 (even-skipped homeobox 2): (TS19, RNA in situ) PMID:7579515
- Fgf7 (fibroblast growth factor 7): (TS24, RNA in situ) PMID:7655084; (TS22, RNA in situ) PMID:7655084
- Gli1 (GLI-Kruppel family member GLI1): (TS18, knock-in reporter) PMID:25968320
- Hhip (Hedgehog-interacting protein): (TS24, RNA in situ) PMID:15013801
- Hoxa13 (homeobox A13): (TS24, RT-PCR) PMID:10210434
- Hoxd13 (homeobox D13): (TS23, RNA in situ) PMID:7490883; (TS19, RNA in situ) PMID:7579515
- Id2 (inhibitor of DNA binding 2): (TS20, RNA in situ) PMID:7637581
- Igfbp6 (insulin-like growth factor binding protein 6): (TS24, immunohistochemistry) PMID:15906375
- Inhba (inhibin beta-A): (TS24, RNA in situ) PMID:25261715
- Isl1 (ISL1 transcription factor, LIM/homeodomain): (TS23, immunohistochemistry)
- Lef1 (lymphoid enhancer binding factor 1): (TS22, RNA in situ) PMID:8223271
- Lgr5 (leucine rich repeat containing G protein coupled receptor 5): (TS23, RNA in situ) PMID:36070687; (TS26, RNA in situ) PMID:36070687
- Myc (Myc proto-oncogene, bHLH transcription factor): (TS25, northern) PMID:8119140
- Notch1 (notch 1): (TS25, immunohistochemistry) PMID:21624358; (TS26, immunohistochemistry) PMID:21624358
- Parp9 (poly (ADP-ribose) polymerase family, member 9): (TS22, RNA in situ) PMID:18069692
- Pdgfra (platelet derived growth factor receptor, alpha polypeptide): (TS21, immunohistochemistry) PMID:30323271
- Plat (plasminogen activator, tissue): (TS25, northern) PMID:8119140
- Plau (plasminogen activator, urokinase): (TS25, northern) PMID:8119140
- Ptch1 (patched 1): (TS24, RNA in situ) PMID:15013801
- Pten (phosphatase and tensin homolog): (TS26, immunohistochemistry) PMID:21624358
- Rara (retinoic acid receptor, alpha): (TS24, RT-PCR) PMID:18393306
- Rarb (retinoic acid receptor, beta): (TS24, RT-PCR) PMID:18393306
- Rarg (retinoic acid receptor, gamma): (TS24, RT-PCR) PMID:18393306
- Rxra (retinoid X receptor alpha): (TS24, RT-PCR) PMID:18393306
- Rxrb (retinoid X receptor beta): (TS24, RT-PCR) PMID:18393306
- Rxrg (retinoid X receptor gamma): (TS24, RT-PCR) PMID:18393306
- Sfrp2 (secreted frizzled-related protein 2): (TS24, immunohistochemistry) PMID:16378759; (TS24, RNA in situ) PMID:16378759
- Sox9 (SRY (sex determining region Y)-box 9): (TS23, immunohistochemistry) PMID:31669249; (TS26, immunohistochemistry) PMID:31669249
- Tcf7 (transcription factor 7, T cell specific): (TS22, RNA in situ) PMID:8223271
- Tgfb1 (transforming growth factor, beta 1): (TS26, immunohistochemistry) PMID:8119140; (TS25, northern) PMID:8119140; 1 more
- Tgfb2 (transforming growth factor, beta 2): (TS25, northern) PMID:8119140
- Tgfb3 (transforming growth factor, beta 3): (TS25, northern) PMID:8119140
- Wnt2b (wingless-type MMTV integration siteWNT): (TS21, RNA in situ) PMID:11507767
- Wnt5a (WNT family member 5A): (TS23, RNA in situ) PMID:18804104; (TS24, RNA in situ) PMID:18804104

Further genes annotated to more specific terms (40):
- Acta2 (actin alpha 2, smooth muscle, aorta)
- Bmp5 (bone morphogenetic protein 5)
- Col3a1 (collagen, type III, alpha 1)
- Cyp51 (cytochrome P450, family 51)
- Dsg2 (desmoglein 2)
- Elk3 (ETS transcription factor ELK3)
- Ets1 (Ets proto-oncogene 1, transcription factor)
- Etv4 (ets variant 4)
- Foxk1 (forkhead box K1)
- Gfra1 (glial cell line derived neurotrophic factor family receptor alpha 1)
- Hmga2 (high mobility group AT-hook 2)
- Hoxa10 (homeobox A10)
- Hoxd12 (homeobox D12)
- Id1 (inhibitor of DNA binding 1, HLH protein)
- Ints10 (integrator complex subunit 10)
- Klf4 (Kruppel-like transcription factor 4 (gut))
- Lix1l (Lix1-like)
- Mdk (midkine)
- Meis1 (Meis homeobox 1)
- Mir137 (microRNA 137)
- Mir202 (microRNA 202)
- Mir503 (microRNA 503)
- Mir674 (microRNA 674)
- Mir709 (microRNA 709)
- Myl9 (myosin, light polypeptide 9, regulatory)
- Neo1 (neogenin)
- Peg3 (paternally expressed 3)
- Pitx2 (paired-like homeodomain transcription factor 2)
- Pkd2 (polycystin 2, transient receptor potential cation channel)
- Prickle2 (prickle planar cell polarity protein 2)
- Prom1 (prominin 1)
- Prrx1 (paired related homeobox 1)
- Rhoa (ras homolog family member A)
- Robo2 (roundabout guidance receptor 2)
- Sema5a (sema domain, seven thrombospondin repeats (type 1 and type 1-like), transmembrane domain (TM) and short cytoplasmic domain, (semaphorin) 5A)
- Six1 (sine oculis-related homeobox 1)
- Sox11 (SRY (sex determining region Y)-box 11)
- Srf (serum response factor)
- Synm (synemin, intermediate filament protein)
- Wnt2 (WNT family member 2)

Identifier: EMAPA:31500
Parent terms: is a genitourinary system mesenchyme; is a urinary system mesenchyme; part of urogenital sinus
Child terms with annotated genes: mesenchymal layer of primitive bladder (49); caudal urogenital sinus mesenchyme (3)
